Factor: LMNA (lamin A/C)
Organism: Homo sapiens
Source: GTRD 20.06 (part 5 of 6)
Method: at least one ChIP-seq meta-cluster of the factor in the promoter, -1000 to +100 bp from the transcription start site

Bound genes, continued:
PDE8A AL137026.1 EXOSC10 LBR POFUT2 RERG UFSP2 KLHL22 ALG11 ENSG00000279269 RNA5SP414 ENSG00000249333 DPPA4P2 RN7SKP192 MR1 H2AJ ENSG00000259512 H3P42 ENSG00000270680 MRAP ENSG00000213187 POLI GORASP2 ENSG00000260057 DNAH1
CPA3 ENSG00000279519 LAP3 KDM3A CCNDBP1 MAPK10-AS1 AC016394.2 ARFIP1 AKAP8L ENSG00000229520 ENSG00000219368 LOC124902752 ENSG00000278334 FBXO27 ENSG00000261832 CADM1 FGGY AL034397.2 RNA5SP508 ENSG00000259722 ITGAL TFDP2 ENSG00000197214 KCNJ13 BASP1-AS1
CMTM2 RPL6P20 AL365295.1 ENSG00000280232 GPHB5 BNIP3L AC068205.2 EGFL7 FSD1 ENSG00000237661 SLC2A9 RMST SHKBP1 SLC17A7 PPAN AC025300.1 SEM1 LARGE1 B4GALT3 ENSG00000255283 MYO1C RIPOR2 PCLAF AC012510.1 LAMC1
MPL LOC100419046 CNTNAP5 ENSG00000218173 TRAK1 AC099786.3 GAL RPGR AKAP2 CNTROB ENSG00000223476 RNVU1-14 IFT46 NDUFB5P2 C22orf23 ENSG00000228037 GUSBP12 HOXA2 LOC105374524 PCDH18 CEACAM6 AC020743.3 FAM186A ENSG00000218073 GRM5-AS1
PIK3R6 CIDECP1 CALCA OR10H5 ENSG00000249786 FAM120B MYO1A TSPAN14 ENSG00000223479 HLA-DPB2 ENSG00000250519 COQ6 RIDAP1 RNU7-53P NUP205 ENSG00000279103 ENSG00000279834 ING1 PRR5-ARHGAP8 LINC01757 TBC1D3P5 SUMO4 HMGN1P15 ENSG00000271283 CEMIP2
ABCC6 DEUP1 PRICKLE4 ENGASE HEMK2 RAB32 VLDLR-AS1 LIN54 CWF19L1 ENSG00000228998 GFY R3HDM2 RASGRP3 TXNDC15 AC068413.1 NCALD TLE3 ANKRD30BL MIR4502 UBE2M ENSG00000259322 LTV1P1 RRAGC-DT FABP5P5 RPS8P5
PFKP ENSG00000282995 CYP4F12 LINC02539 ENSG00000224273 CD180 TBL1YP1 HMGN1P10 PRRT1 AL117339.4 LOC124904767 ENSG00000185221 MSI2 PLD3 NDUFB5P1 AC040170.1 TNFRSF10A FLRT1 ENSG00000241112 ENSG00000235926 RSRC2 RNA5SP420 AL133320.2 ENSG00000280364 ESR1
ENSG00000255094 STK3 AC138057.1 FAF2 SNAP25-AS1 RAB3IL1 ENSG00000251440 DTNB RARRES2P6 AC104123.1 PKP2 ENSG00000260991 TRPC7-AS1 PLS3 NDST4 CRLF3 AL021393.1 EMX2 TREM1 RN7SL749P ENSG00000226670 MS4A14 CYP4X1 CHD1 ATPAF2
BMS1P17 ENSG00000283228 ENSG00000238018 ADAM29 MFNG AL138812.1 GALR1 SPAG16 CEBPG AC122138.1 AC010624.2 FAM149DP PPFIA2 ENSG00000259670 MXD3 LINC01947 ENSG00000251450 XRCC1 ENSG00000255111 ENSG00000228259 ENSG00000260521 ENSG00000271855 PLAT TNNI3K ENSG00000280171
SUSD1 ENSG00000280345 ENSG00000270815 AL138831.2 ENSG00000268107 TANGO6 MIR4688 LEF1 LOC102723544 TRBV30 AL772202.1 MTX1 HMSD GPC5-AS1 IMPA1 ENSG00000270098 MCEE CLEC2D ENSG00000213483 SLC39A13 HOXB-AS3 ZNF561 GLRX2 ENSG00000204894 ENSG00000236420
ENSG00000273750 AC093278.2 PABPC4-AS1 NUP85 C9orf57 LITAFD AC084211.1 C2CD2 DSCAM TRHR FXYD6 ENSG00000227133 ENSG00000268892 RN7SKP121 ENO1 SMC2 TMEM175 CYP2A7 GCSHP2 RNU6-748P ENSG00000236312 LOC101928924 KRT77 ENSG00000250828 STON2
DEFB110 ADAM33 COX6A1P4 TBC1D1 KPRP LINC03013 GTF3C1 WSCD1 IRAK1BP1 TSPAN8 FMNL2 CCDC140 LYSMD3 SLC22A3 AC018648.1 MAGEA1 GPR61 ENSG00000230155 EEF1AKMT1 ZSWIM4 LINC02307 ENSG00000271526 NF1P5 MIR4659A ENSG00000268455
HSPA2 ENSG00000225259 ENSG00000244743 ENSG00000269471 ENSG00000280275 ENSG00000277672 ANKRD20A8P ENSG00000278647 RTN3 AC026474.1 LMNA ZNF333 ENSG00000274127 ADAM24P ENSG00000215156 USP50 EEF2K TNS1 MAP2 AK8 SERBP1 CLEC16A NEU4 ACER1 BX640515.1
ENSG00000228415 H2BC21 PSME2P1 ENSG00000178882 ENSG00000213331 UBE2T OR5M8 ENSG00000196295 ACTL6A SCN7A LOC101927793 C16orf95 ITGB2-AS1 CCL28 RN7SL443P FHIP2A TRMT11 ENSG00000279655 OR2T32P SNX3 ENSG00000273155 RN7SL125P ID2 RAB30 MTCO1P3
CAB39L FYRD1 RPL36P19 ENSG00000258793 ENSG00000279377 ENSG00000266527 TAS2R41 ENSG00000256448 GAK NDEL1 ENSG00000258765 TRHDE AC068944.1 RNA5SP269 AC063926.1 RNU6-144P SEMA5B ENSG00000259433 ZNF518A MIR1302-8 ROBO4 EIF2D PODXL SH3TC2 DGAT2
CENPU ENSG00000251003 KRT18P58 TNFRSF1B ENSG00000242729 CTBP2P4 RBM22P12 IGHV3-60 ATP2B4 FYTTD1 RNU6-1237P CLCN3 AC068112.1 AL391095.1 ENSG00000258636 BPIFB3 HOXB7 AC021739.2 MED9 PKIB SRGAP3 NAT10 SEL1L3 ENSG00000255977 TRBV25-1
ENSG00000213561 WASH3P CNTN4 ZNF148 SLC25A51P2 ENSG00000234782 ENSG00000279179 AC104664.1 SUPT20H MAPRE3-AS1 ENSG00000234709 ENSG00000205879 BICRAL RNF43 RAB9BP1 ZFAT AP005131.6 CFAP20 ENSG00000214581 BX088723.1 OR4D11 GTSF1 ENSG00000232460 PTPN6 AC107952.2
CLDN11 DPF3 TUBB4BP6 MIR3116-2 LOC100422334 LOC124906145 GRM2 RNU6-596P ENSG00000277171 DNAH5 PPAN-P2RY11 NFIB LOC100421093 ENSG00000238110 STARD9 CYP2C56P MS4A6E ABHD17A LINC02223 CFAP144P1 AL121999.1 ABHD5 RECQL4 COL1A2 AXDND1
MTDHP5 ENSG00000236269 ENSG00000201640 ENSG00000250229 IZUMO4 ADAMTS7 PHLDB3 NEK2 TRIM52 AC120036.4 NUBPL ZNF826P IGHV3-37 ENSG00000248127 AC009139.2 ENSG00000258224 TTC34 RPL13P4 AC090517.2 ENSG00000274004 MIR125A PCSK5 ENSG00000213772 MIR4705 AL136376.1
SNORD114-11 TMEM167B MIR548O ZNF18 GGCT LOC124900589 ANK1 TRPM8 GET1 PCDH7 ENSG00000233549 ENSG00000258401 CCNB3P1 LINC02537 TRBV5-5 PLAAT4 SCGB2B2 ENSG00000224700 ENSG00000254479 ENSG00000250574 ENSG00000238755 TIMELESS MTND3P12 LINC01709 CELF5
RPL37P24 IFFO2 ENSG00000235282 ENSG00000270897 GJA9 GALNT15 ENSG00000270986 YTHDF3P1 ENSG00000269998 USH2A-AS2 RNA5SP77 MUC20 AC139530.3 TANC1 LRRC38 POLR3E LINC00661 ADAM9 DNAH5-AS1 RNA5SP320 DMD LINC02263 LRFN5 API5 GPR158
RPL17P31 MIB1 UBAP1 POM121L2 ENSG00000238324 ENSG00000254037 ENSG00000254944 TRPV2 FUT8 LOC644335 PRKCH RNU7-35P ENSG00000270598 TRIM60 OVOL1 RNU6-944P MARK2P5 ASB7 AC018558.2 ENSG00000205794 MTND2P30 MIRLET7IHG NT5C1B ENSG00000238094 OBSCN
HMCN1 PHLDB1 NF2 CTDP1 RN7SL176P VPS26CP1 CTAGE10P ENSG00000237242 SNORD111 PRELID1 USP29 TOGARAM1 ATF7IP TMEM252-DT RNU6-386P IMP3P1 SERPINF1 RUSC2 COL1A1 ENSG00000237775 MAP3K4-AS1 OR10H1 BEX5 PGLYRP1 BCAS1
ENSG00000258893 RNU6-197P MED6 RN7SL153P ENSG00000233438 LOC100421402 DNAJC21 AC009511.1 ENSG00000257303 LOC100129554 BNIP3P37 LAMTOR5-AS1 ENSG00000231523 TMEM50B STUM USP17L18 KCTD5 GALNT7 COL28A1 LARP1B SLC24A2 ARF1 LINC00906 TXNDC9 AC108865.1
WDR19 SYT17 ENSG00000226253 PPFIA4 TBX21 ESYT2 MIR889 DMP1-AS1 ENSG00000255819 NOL4L-DT CAPRIN2 LOC124900885 ENSG00000199719 MUPP CDC42SE2 AOPEP ENSG00000271064 TDRP RN7SL105P AL008723.1 TOLLIP H1-7 FOXK2 SELP ENSG00000228460
BRIX1P1 TRGV1 ZNF317P1 AC005009.1 YWHAQP9 KDM5B CLCA4 ENSG00000253920 IGHJ4 AC025887.1 RPH3A KIF2A MS4A7 NBAS PLEKHG4B ENSG00000261259 MIGA1 CSKMT CNTN3 RTL1 SLC68A1 ENSG00000213484 RNU6-80P AZIN1 RNU5A-1
ENSG00000275395 MIR1343 ZNF282 MTND4LP23 ABI2 C11orf71 PIR TRIM24 ENSG00000248305 AL031674.1 AC008572.1 PHAX SNX25 RPL23AP92 FSTL5 HECW1-IT1 ENSG00000220730 AL513412.1 LPCAT2 SMCO4 DHX58 ENSG00000269304 ZNF782 GSTO1 LINC01108
ENSG00000234419 NFE2L3 ENSG00000120341 ENSG00000258519 CPE SMIM17 ENSG00000278752 ENSG00000233347 FLNA RNU1-93P CA10 SLC35F5 CLDN10 ENSG00000229473 LCOR TNXB RPL4P4 ZSCAN5A-AS1 TBC1D32 DGKE ENSG00000225008 ENSG00000183586 LOC124900443 ENSG00000251608 LOC101927609
RPL26P6 ENSG00000261304 ENSG00000244159 ENSG00000263729 ENSG00000228252 AC008581.1 FBXO22 LINC01289 SEMA7A GRB14 SORD2P NR2E1 SLC35B1 IGHV1-69D ENSG00000258590 LECT2 SRSF11 SACM1L WDR59 AC083836.1 ENSG00000244730 IGHV1-24 ENSG00000225026 ENSG00000229486 MTNR1B
INTS15 LOC100419642 ANKRD11 H2AC4 ENSG00000272800 ANP32A RNU7-147P ENSG00000279029 RNF14 ATG14 ATP5MG GDPD4 GKAP1 NR1H4 SPAAR DNTTIP1 MTND4LP25 LAT TAS2R8 UGT1A10 ENSG00000213344 MIR548AI LINC00607 ENSG00000267624 SLC47A2
AC242022.1 MIR3158-1 LINC01360 ENSG00000236741 SENP3 HMGA2 COG3 LOC100419859 ENSG00000273674 MIR3134 ENSG00000213735 SLC6A3 AC106872.5 AVEN AC080011.1 ESRRA ENSG00000227004 ENSG00000233891 EIF4A3 ENSG00000178503 ENSG00000244009 ATP2B2 ENSG00000267319 OR10W1 C12orf60
SUGT1P4-STRA6LP ANPEP AL360089.1 ENSG00000255642 ENSG00000255547 ENSG00000232605 ENSG00000180221 CWC27 ITGB4 MCHR2-AS1 LASP1NB OR2H4P AP003027.1 ENSG00000251203 KCNB2 AC087164.1 ENSG00000230433 MIR6767 RN7SKP157 AP005137.1 SLC7A5 PCBP2P3 MIR4671 ENSG00000237415 MPPE1
CLSPN ENSG00000223897 ARHGEF2 ASNS H4C5 ENSG00000258734 WDFY1 NDUFC1 LINC01361 ENSG00000267681 H3P20 SERPINA1 AP003128.1 DNAH14 FBXW5 AC007938.2 ISCU RNA5SP532 LOC105375168 IMMP2L TRAF2 AC068643.1 RHOT1P1 DMWD POU2AF2
ENSG00000213655 AC138028.4 LINC02025 LRRFIP2 TMEM167A OR1L3 TP53TG1 HSP90AB1 ENSG00000280904 NET1 PIK3CD AP003900.1 FAM194C OAZ3 HIKESHI LOC100422287 AL590560.2 PAPPA ENSG00000256128 ENSG00000223508 AC015819.2 PRSS27 CREBBP ENSG00000229932 ENSG00000255427
UROS FSTL1 AL390835.1 ENSG00000238168 ENSG00000279311 SFPQ ENSG00000260290 IFT54 PPP3CC VN1R67P RN7SL552P SERPINB8 LINC02613 LINC02654 EPS8L1 RNU6-921P FH MRNIP ENSG00000280069 ENSG00000275971 PTPRC RN7SL719P ENSG00000237961 NF1P6 TCP10L3
ENSG00000257680 CFH ENSG00000240244 AC009804.2 PICK1 RNU6ATAC12P DDI2 OR4K1 NTAN1P3 REPS1 ZNF790-AS1 ENSG00000279180 ZNF407 ENSG00000271707 ANO3 ENSG00000229013 OR7C2 BLNK ENSG00000253865 ENSG00000258179 ATP6V1FP2 ENSG00000271727 OPLAH FER1L4 MAST4
TNRC6B ENSG00000264736 OR56B4 ACTR10 TOM1L2 MRPL57P1 AC107973.1 LOC124900188 MIER2 CCR1 IGLV3-7 ENSG00000239265 TUBGCP2 ZFHX3 MTCO3P17 KRTAP19-2 RNU4-67P SLC38A5 ATP1A2 MIR3074 SPATA45 ENSG00000119812 FTO SYT4 RNA5SP52
RNU6-500P ENSG00000230311 ENSG00000115934 PBLD ENSG00000234193 EIF5AL1 RN7SL162P ENSG00000236848 FAM87A EPHA4 KPNB1 RNU6-637P DRG2 TBCB ARHGAP17 ENSG00000236862 ENSG00000271277 RGS5 HFE Z97192.1 EWSAT1 PROC NFATC2 LOC102723413 AC021785.1
AC006270.1 CXXC5 NUDT1 ENSG00000279320 ZHX3 PPM1N FBXO3 AL136985.2 TINCR ENSG00000232496 ZFHX4-AS1 NUP93-DT CACNG7 ENSG00000225486 ENSG00000249307 IL6R METTL22 CYP2E1 LMF1 WNT2 RPS2P24 MIR664A TRGJP2 RBM5 AC008906.1
LINC01143 AC018731.1 TOX2 MCM3AP RPS17P12 RNU6-976P IL9R GGH ENSG00000230024 ENSG00000233918 HCN1 ENSG00000259720 ENSG00000220240 CFLAR-AS1 ATP6V1B1 AC011516.1 ENSG00000273407 CCT2 GRIA4 RAB31 GNA15-DT SCEL-AS1 TFCP2 SACK1A GPAM
ENSG00000228835 INKA2 RN7SL120P MIR2052HG ENSG00000267634 GTF2A1-AS1 RN7SL244P UBE2L5 SSU72L6 SPMIP2 MIR346 HOXB2 LINC01352 EBNA1BP2 NSA2 ACIN1 LOC101927141 PCDHGA8 MIR4294 RNU6-702P CLC COX6CP14 ENSG00000233684 DTHD1 NAGS
LOC100420944 JPH4 AC009134.1 KLHL20 ENSG00000223575 HLF TMEM263 ADPGK NSRP1 AVL9 FETUB ENSG00000272752 ABCA12 FCRL3 IL1R2 LINC02504 ZNF219 C11orf98P3 LOC100419447 CD72 LTAP1 LINC02753 FARSA RASAL2-AS1 IGHVIII-25-1
AEBP1 EXTL3 DDX46 RNU6-238P CHRNA1 SPATS2L ENSG00000168129 ELOAP1 POLD2 LOC440180 PRPF40A DDX43P3 MIR6131 MOXD1 ENSG00000223433 LHX9 EIF2AK4 ENSG00000233723 LINC01044 AC096588.1 MYH9 MIR455 IFT74 SYMPK FAT3
TUFMP1 TRBV4-1 SLC1A7 ENSG00000232073 AC026979.3 LINC01247 MTR TAF6L KHSRPP1 TM2D1 SULT1C4 AC005614.1 NELFA ERCC6L2-AS1 MT-ND4 ENSG00000271443 XKR7 ANO10 ENSG00000249965 PZP CXorf66 AC022098.4 RN7SL788P PRDM7 RNU4-75P
ENSG00000235454 EPAS1 HNRNPR ENSG00000274777 CBLN4 RNU7-99P EDIL3 ANKRD26P3 H2ACP1 DHCR7 ENSG00000248613 ENSG00000186301 CYP1B1 PSTPIP2 ENSG00000278106 ENSG00000268870 ENSG00000279074 CYB5R1 CCNB3 LINGO1 MED22 AP000763.4 CACNB3 KMT2D LOC100422188
ENSG00000254618 ZBTB34 CLEC20A LOC105370802 SNORD7 SLC35F3 AL137244.1 NKAPD1 USP25 USP47 AL035706.1 ENSG00000255110 ENSG00000255725 ENSG00000277290 ERC1 ENSG00000232503 GPR160 RNA5SP361 ENSG00000224235 GPR150 ENSG00000232736 ENSG00000274879 ENSG00000272053 RNU6-1003P BLTP3B-DT
AL589684.1 KMT2A ERCC8 GMPS ESCO2 ENSG00000240755 FGFBP3 EOLA1-DT CAMSAP3 NEGR1 ENSG00000255900 ENSG00000256157 MAPT TSNARE1 LOC100419073 PPT2 AC008395.1 VEGFA ACSBG1 SLC35G3 DOCK1 RNU6-346P ENSG00000223586 MMP25 LOC124900352
AP003550.1 LOC105377603 ENSG00000268326 ENO2 ENSG00000232542 SPOCK2 ENSG00000241438 FRYL UQCRC2P1 AC097518.1 WASHC5 VAPA ENSG00000202217 GBP5 SLFN11 PHLDB2 CASR ENSG00000122872 NEDD4L HNRNPA2B1 ZNF334 ANAPC10 SNORD116-15 AC005871.1 ANXA9
TLR9 MARS1 ENSG00000279766 ENSG00000237522 HSD17B12 ROBO2 XIAPP3 CLCC1 HTR5A AL353651.2 SNORD115-12 CREBZF NRXN2 DHPS CXCR4 SEPTIN11 MMP7 PIK3C3 PCAT19 AC009652.1 AGAP2 ZNF625 SAA2 AC092916.1 CRLF1
AC004918.4 ENSG00000261635 TMEM26-AS1 ENSG00000271404 PTK7 AC092119.3 ENSG00000283693 NR4A1 C11orf65 RN7SKP46 ENSG00000233038 FAM197Y10 DSE SCART1 RNU6-360P RPL5P12 ENSG00000257723 CCNG2P1 ATG2A ENSG00000219294 NMNAT2 TMEM123 CLN5 AL033381.1 KPNA1
NENFP3 ZMAT4 SNED1 RDH12 ENSG00000250424 AL096701.3 ENSG00000253217 TERF1 DDX18 ATP4B ENSG00000231167 GCFC2 ENSG00000271693 ENSG00000172971 RN7SKP12 ENSG00000259050 RPL37P12 ENSG00000233962 KASH5 CDK15 ITPRID1 ENSG00000279453 VN2R19P ENSG00000231744 TNFAIP6
ENSG00000231840 FADD NIFKP4 IWS1 ENSG00000233990 ENSG00000204253 AL008628.1 TMEM161B-DT ENSG00000267426 MATN1 G6PC1 LIN28A ENSG00000257155 ENSG00000232668 LINC02120 ENSG00000236928 LOC100420254 AC125613.1 RALGAPA2 C19orf84 OR2AG1 ENSG00000196383 ENSG00000105793 ENSG00000125385 ENSG00000259098
OR13C5 ENSG00000268729 RDXP1 SLC13A4 NACAP10 AC110751.1 BEST1 TRBJ1-1 KRTAP3-1 AL139237.1 SLC18A2-AS1 SIPA1 ENSG00000256817 SAXO3 MKI67 ENSG00000219085 CETN1 CACNB4 EHMT2 MIR1297 AC110716.2 SLC35F4 RNU6-698P ENSG00000233766 ENSG00000228196
LRRC77P NCOA3 NOTCH4 AC004832.4 DCUN1D3 RNF13 NEUROG2 LARP1BP1 RNA5SP209 GUF1 AC024884.2 RPL36P8 CHIA OSBPL9P1 STOML1 RN7SL474P AFAP1 ENSG00000279621 SMIM14-DT ATP5PDP3 MED13L CAMTA1 ENSG00000272356 F10-AS1 ENSG00000259155
PMS2CL PIBF1 RNY4P6 ENSG00000218890 ZNF410 ENSG00000279678 ZNF780B ZNF835 XKR4-AS1 SUN3 CDNF KRT19P1 SLC10A1 TRAK2 BTD DNAH7 LOC100420981 ABHD12B RAB37 NDUFB3 PAK1 TENT4A ARHGEF10 ENSG00000242828 ENSG00000233672
RNU6ATAC30P NOX4 STN1 MXRA8 CPLX2 MIR34AHG AC104640.1 TRBV7-3 SEMA3C ENSG00000234043 GTF3C3 ENSG00000273345 KRTAP9-8 LOC100288208 CCDC80 COXFA4P3 ZNF793-AS1 MIR548W DRAM1-AS1 RN7SL183P ENSG00000233929 EIF4BP3 LSAMP MMP16 ZMYND11
ENSG00000230570 LCE3D AL583804.1 ENSG00000249014 ABCD1P2 MTND2P40 ENSG00000259157 ENSG00000233712 SLC8B1 ENSG00000141028 POT1 EFTUD2 PGK1P2 CDH26 CAMSAP1 ENSG00000275800 AC060765.1 ENSG00000216316 SAP30-DT TLE1 MIR6772 TBC1D9 ENSG00000250011 SNHG5 CMARR
ENSG00000225746 SCPPPQ1 SCYL2P1 SMG1P3 INSC ENSG00000230932 ENSG00000240103 ZNF230 SPO11 ENSG00000230665 MROH2A RIC8A IL1B SLC37A3 AC074131.1 RNU1-14P TDRD3 LOC153910 SH2D4B CLASP2 MIATNB DRAXIN SREK1IP1 ENSG00000230146 CDH10
ENSG00000264431 NUDT7 VPS13D MED13 FLT1P1 FAM174A-DT TMTC4 TRBV21OR9-2 SLC35A2 TIFAB-AS1 RPS4XP15 GRIN1 PLPP4 SRPK2 RN7SKP168 TRAF3IP3 AC068790.2 ENSG00000231162 VPS54 NUP88 G2E3 RPS3AP55 ENSG00000248621 HINT1 LOC100421751
PROM1 NCKAP5-AS2 EIF2AP2 CLYBL-AS2 USP43 MIR6802 STK17B MIR4460 SULT1D1P2 AL353801.2 PRMT2 LOC110467523 ENSG00000269837 ENSG00000258894 ENSG00000227195 ENSG00000283294 FBXL13 ENSG00000224728 OVCH1 ENSG00000248288 SLC43A1 FAM135B ENSG00000274800 RPS13 RNU6-1163P
CDH13-AS2 RPL32P24 ENSG00000213560 LOC100421386 LINC02662 TIGD7 USP3-AS1 ENSG00000224078 ST3GAL2 TMED1 GABRA3 MARK4 RN7SKP248 TRIM39 ENSG00000237264 NTN5 ENSG00000251298 TXNDC12 GDAP1L1 SNX30 ALDH3A2 SCDAL SALL3 SH3BP1 MTND3P22
OR5AC1 ENSG00000226744 MYH2 ENSG00000249013 MIR499A ENSG00000130703 NCK2 LINC01684 EFCAB7 MIR4748 FBN1 NUP98 CACNG5 TRPA1 MTND4LP2 ENSG00000251775 ITGAM TENM3 TELO2 AC092068.2 AL357054.4 ZBED3-AS1 XDH FANK1 CHORDC1
ALOX15B CFAP58-DT HNRNPA1P70 ENSG00000280040 HBD BEND2 ENSG00000265125 ZAR1L FBXO38 GNAS CRHR1 RASA2 ZNF80 AL031587.4 ENSG00000269188 SUMO2P12 SLC9A3 AC023469.1 RNU6ATAC40P AZGP1 CLDN19 TANC2 ENSG00000251196 ENSG00000251619 SULF2
ENSG00000203804 RAI1-AS1 TPST2 ENSG00000213122 RTKN SF3B5 AC006111.1 RIPK2 CPNE7 MAML1 LINC01518 ADCY4 ENSG00000248692 ENSG00000269737 RAD23B ORMDL3 CALM1 HPR OAS1 SUCO STX18 SEC14L1 MAN2B1 ENSG00000225138 LILRB3
RPL7AP70 LINC00877 RNA5SP353 RNU6-92P KIAA0040 PIP4K2C C16orf95-DT LINC02615 AP3D1 ENSG00000253468 SLC15A3 ENSG00000219298 DUX4L47 ANKRD24 ENSG00000231980 GJA3 PSAT1P3 ENSG00000254320 ARHGDIB TRMT1 ENSG00000247199 CLEC18B NDUFB10 ARSJ KRT8P32
ENSG00000231906 DTWD1P1 STAC2 ENSG00000233576 RNA5SP179 FAM151B LOC441179 ENSG00000283149 PSME4 GLS ENSG00000234647 AC019131.2 AL133268.2 SLK RFC3 PDCD2P1 SAP18P3 TTYH1 LINC00578 ENSG00000257924 BLOC1S5-TXNDC5 RIPOR1 GPR6 RPS19P1 ENSG00000237053
NDUFS2 NUDCD3 SNORA50D ECHDC2 VWA5B2 FRG1JP AL356259.1 RPS26P23 RAB3GAP2 NAA25 ARHGEF40 ACOT7 LINC01290 RHEBP3 LINC01209 C19orf25 ASS1P11 LUZP1 RNA5SP535 MRPL1 KCTD21-AS1 RBP2 MYH8 SP140L ZFPL1
SLC4A5 GPX2 AC091946.1 AL161669.1 FBXO25 RNU2-42P GARIN4 ENSG00000277119 KDM4C ETNPPL AKNAD1 TREML1 MTND5P11 MPP1 UBE2W ACOXL SLC25A3P1 CSAD SMAD2 ENSG00000280243 SYCE1L AAAS ENSG00000274397 PENK RPL36AP35
EBF1 HNRNPKP3 AKR1C4 LOC347097 WT1-AS SLC39A2 POU6F1 ENSG00000213177 LINC01350 CCDC180 LINC02475 AC103858.1 COX6B1 CEP192 AC009955.4 SFTA1P RNA5SP448 ENSG00000270611 D2HGDH NFYB AC006974.2 ZNF253 ENSG00000214322 ENSG00000279554 CCL16
MIR7-3 RECK UNC13C TG RAB11B-AS1 CIMIP2C SERGEF DROSHA LOC400627 SNORD12B ENSG00000258648 TJAP1 ENSG00000211829 ENSG00000270067 MIR205HG ASIP ENSG00000240459 TM6SF2 AC103993.1 TBCD CDKN2B ENSG00000213453 AC104170.2 MUSK ENSG00000260451
AL353052.2 GOLIM4 PTGDS ENSG00000231739 OLR1 ZKSCAN8P2 SLC16A6 CAMKV AC087752.4 ENSG00000264663 AC106785.2 MMP3 PDZD7 ENSG00000244676 ENSG00000279162 ADGRA3 E2F5 MRPS7 AC107079.1 ENSG00000264245 SSU72P1 ENSG00000258080 RN7SL850P LOC124903619 ARL14EPP1
CPT1B GGNBP2 RN7SL47P CCDC39-AS1 ZNF33CP CU104787.1 RPS4XP1 ENSG00000258288 SLC18A3 ENSG00000220125 CENATAC NUP214 TTC14 CHMP3 SPAG5 COPS2 ENSG00000281071 THEM4 CPB2 ENSG00000226755 MTMR4 AC010976.1 GIT2 ITIH1 ENSG00000228757
ZNF833P SH3BGRL2 AC139720.2 ENSG00000199319 CRYZ DKC1 CHRNA9 ENSG00000253216 CCDC38 RNU6-587P DLG2 KRTAP22-1 SMIM21 NDUFS5 KRT37 SIRPB1 ENSG00000258485 ENSG00000261965 LZTFL1 ENSG00000234008 NEB MYMX NRSN2 OR5A1 GML
ENSG00000265593 LAIR1 AC087392.3 RNU2-34P GIGYF1 KCTD4 ENSG00000247311 ADH7 UBBP4 AC104135.1 IL17C ENSG00000251308 ANKMY1 LINC00462 RNU6-1297P ABCB9 AF235103.1 ERLIN1 AC091053.1 CCDC30 NKAIN1 LINC02641 LOC100420127 LINC01638 ENSG00000267088
AC243654.3 KCNIP2 ENSG00000261239 NFRKB EPHA10 GNB3 ENSG00000283366 CCDC34 ENSG00000227487 RHOQ-AS1 TUBB8P4 STK31 ENSG00000235101 RPL36P6 TACC3 PKMP3 DUX4L16 AL159972.1 SLC12A8 ENSG00000226773 RNU2-66P C2orf72 ENSG00000254244 ALG1 IRAG2
LOC100133127 CXCL2 CSMD2-AS1 LOC101929227 ZNF727 PFKFB2 SMARCE1 AL135902.2 ENSG00000267924 SIPA1L2 ENSG00000228108 SYNGAP1 SNRPA LOC388248 CEP76 LINC02186 ENSG00000245694 CCKAR FGFR2 MTND3P2 ENSG00000251333 CFLAR RPS27AP14 GCKR SFXN1
CYP4F44P IGHV3-57 RESP18 AC114812.2 IGHD1-14 PEG3 PYDC2 ENSG00000224094 GRAMD1B POR C12orf42 RGL3 ZFYVE16 ENSG00000216740 ENSG00000248921 ENSG00000250325 ENSG00000237668 ENSG00000280744 SLC25A5P1 DNAJA4 LINC01484 ENSG00000259515 VPS26BP1 ENSG00000269151 AL139420.2
ADARB1 MPDZ VEGFB AL157786.1 ENSG00000233695 PPM1B ENSG00000226701 ENSG00000243802 ENSG00000280603 LRRC41 FOXN3-AS2 ENSG00000223828 IGLC1 LOC728587 ENSG00000166272 RPL6P14 ACOT12 GPR101 AL157938.2 TGFB3 ENSG00000254702 PRKCE GRM6 AC139493.2 ARL5AP3
KNOP1 KCTD19 CORO1A CALCRL RNA5SP413 SLC38A9 MIR1305 ENSG00000223621 AADACP1 ENSG00000273189 POGK TMEM237 BTG1 ENSG00000229988 RNF144A ATP2C1 OR2N1P ENSG00000274310 KLHL40 AC026780.1 EIF2B2 KCTD15 COQ7 AC099677.4 RTN2
ENSG00000145835 FAM204A LOC112268173 TEC CFAP54 ENSG00000211678 AC009127.1 ENSG00000274321 DUX4L26 ENSG00000236349 NEUROG1 AL110292.1 SPINT2 C2orf78 IGHVII-28-1 FURIN PGRMC2 SALL4P1 MAPRE3 CFAP44 EIF4G3 ENSG00000258566 ENSG00000248635 ART3 LOC100420899
ENSG00000234678 CCR10 OR2L5 TRIM60P14 AL592464.2 ENSG00000259786 SERPINB1 AC104002.3 MIR8074 LOC100996792 TCAIM HOXA9 NADK AL133410.1 LINC01806 ENSG00000218125 CHRNA6 BLOC1S2 OR4X2 DNAH9 ENSG00000257126 RNU6-1214P MYO6 AK5 HNRNPUL1
CPXCR1 LINC02235 LINC01592 SSBP3 AC008250.2 ENSG00000242142 DTWD2 ENSG00000271114 DENND1C HUNK PTPRD AHNAK ENSG00000237580 TFIP11 ENSG00000228918 ENSG00000265897 ELL2P3 ENSG00000213959 DMRT3 LINC02408 ENSG00000233456 RN7SL209P AC008083.4 RNU2-50P TF
TRMT13 ENSG00000218586 IGHV3-35 BTBD16 ENSG00000184612 GPAT4 PCSK7 SPIRE2 BOC RNF14P2 MDH1 ENSG00000264699 LINC02153 ENSG00000224192 TNFSF13B EQTN TTC21B ENSG00000271578 ENSG00000238061 BAIAP2L2 ARAP1 SMARCD2 AC087620.1 NAP1L1 AL356740.2
ENSG00000184523 AC010525.1 RN7SL705P JOSD1 ZRANB2-DT BCLAF3 DNAJC10 MIR548O2 PTGS2 ENSG00000231240 MTERF4 CTAGE16P EME1 CYP4F8 PER3 LINC02431 PIERCE2 RPS7P10 PGM1 LINC02218 AC022211.3 IL3 CYP2U1-AS1 CPNE1 BANK1
STAB2 ARHGAP1 ENSG00000175170 TMEM255B ENSG00000230952 AC012560.1 EI24P1 CD200 SH2D5 LOC100133225 ELL NBEAL1 RSPO2 ENSG00000281937 ENSG00000282870 MORF4L1P4 ENSG00000250662 COL16A1 NFKB2 EBAG9P1 MYB AGA ENSG00000238275 RCC2P4 ENSG00000270919
MGST3 DCAF13 MAPK10 LINC01227 AC104184.1 MRPL30 KRTAP9-2 C1QL1P1 RN7SKP204 ASB2 PPT2-EGFL8 TSHR MICB AC021678.2 RNU7-115P ADAMTS9 ENSG00000236703 ENSG00000254893 BARX2 BRD7 AC021439.1 LOC100419712 ENSG00000275550 AL353681.1 ENSG00000217085
BNIP3P24 SUPT6H LINC00839 ENSG00000261067 ATXN2 PTK2B PRXL2A HES3 LINC00567 CHRM3-AS2 MT-TR HOXA-AS3 UNC93B5 RUBCNL DDIT3 AL137856.1 CYGB PSMC1P8 AL023284.4 LOC124900435 RNU4-82P SLC26A2 AMPD1 CCN6 LINC00654
ARHGEF15 MAP4K4 MFSD11 TBC1D26 CALM3 LINC02720 ENSG00000258706 ENSG00000226976 ENSG00000244199 SSBP1 ENSG00000181222 LTBR DMRT1 ENSG00000230929 GHRH PPARG SAP30 SPPL2B RPS10P8 PTDSS1 MIR4714 ENSG00000214288 PRPSAP1 ENSG00000212743 AC147067.2
LINC00351 LAMA3 NELL2 AC016590.3 SLC12A6 RAC1P9 ANKFN1 ENSG00000253800 ZDHHC14 DMXL2 NSD2 FICD MAP3K10 HMX2 CALY ENSG00000230500 CYP1B1-AS1 ENSG00000234228 ENSG00000226394 CPLANE1 ARNT2-DT MRPS33 ENSG00000250253 SPIN2A LAMA4
KIF1A NOVA1 AGXT ENSG00000237329 ATM NCKAP5L IKBKE ENSG00000223746 GSE1 UNKL BCOR PTH2R ENSG00000177418 LOC124903770 CENPL ENSG00000280227 PTPN22 LINC01501 ENSG00000256343 STXBP5-AS1 LIPT1 ENSG00000224104 PAF1 ENSG00000239517 EPHB3
ENSG00000124593 CLEC4E RNU6-313P KANSL2 CNDP2 ILF2 ENSG00000272387 ZCCHC14 DUSP4 AC007906.1 PARVA ENSG00000258300 ENSG00000257622 MIR5701-1 LOC124904152 ENSG00000249056 TMPRSS11A DNM1 LAMC3 BNIP2 LCN9 RPL31P23 RPL23P3 KIZ LINC02215
ERH RNU6-32P ENSG00000228207 AC106799.1 SBK2 AFM MCL1 PCDHAC1 ENSG00000250391 AC090774.2 ENSG00000236008 LCTL FADS2 CARM1 PRDM10 ENSG00000279589 CEP164 AL157392.3 AL353804.2 SLC19A1 RPS18P8 CDCA4P1 IFITM3 ENSG00000259531 ABCA13
NDUFB4P6 ENSG00000263125 AC006065.4 ENSG00000225742 PKIG RRP12 ENSG00000224324 SPMAP2L VAMP1 CMTM4 LOC124902995 LINC02882 RN7SL440P ADAD2-AS1 FIS1 MACC1-OT1 MIR4778 KITLG AC092354.2 SNORA68 LAMP3 RNU6-1212P FRG2KP CLCA3P TRBV11-3
RBM8A AC006115.1 ENSG00000237379 CCDC162P AP003500.1 LRTM2 CASP8 HMGB3 ZC3H11D MTPAP LOC339966 AC103952.1 SERPINA10 CD99 ENSG00000235060 AC009065.5 MIR124-2HG FAT1 PLEKHG2 AC018926.3 ENSG00000276685 AC121761.2 AC008878.4 FTH1P10 OR7E38P
ATOH1 RHBDF1 PPIAP83 AC091053.2 ENSG00000228218 ENSG00000236388 RNA5SP237 LOC100128210 ENSG00000225813 ENSG00000255663 CCDC14 ENSG00000225914 ENSG00000248275 MIR5087 AL158032.2 LINC02047 LDHAL6A ENSG00000264193 MTND2P8 RN7SL535P MRPS5 NSD3 ZBTB7C-AS2 CHTF8 PYROXD1
CLTC RAPGEF1 ZDHHC18 TARBP2 TIMMDC1 RNU2-11P AC104984.1 CACNA1A VPS51P18 ENSG00000260746 SOX2-OT TECPR1 QPCTL CD300E ENSG00000248208 PIH1D1 ENSG00000248532 ENSG00000249312 CLDN25 RBBP8 IGHV7-27 ALB DCDC2C AC106712.1 TRIP12
MIR5689 ZBTB17 PPWD1 ENSG00000235129 NFKBIE ABCA5 RFFL ENSG00000231531 POLD1 ENSG00000240704 AL355297.3 ENSG00000239872 ENSG00000229886 GSDMB HOXA13 MIR3682 AL157762.1 ODF2-AS1 ENSG00000158169 TRIP11 ENSG00000259669 ADH5P5 LOC107986237 TUBGCP5 ZNF567
LINC01048 OR2S1P GRAMD1C ENSG00000280004 RNU7-66P GYS1 RHOBTB1 AC104461.1 MT-TD AL450344.1 TMPRSS6 ENSG00000228956 KLRK1 RPL27AP7 DHFR2 IGLV2-8 NACA4P RAB27A ENSG00000226564 GALK1 JMJD7-PLA2G4B CANT1 IL31RA HBZP1 ENSG00000257649
NUTF2 GSTM2 ENSG00000250082 ENSG00000231884 HEPACAM CLIC5 COL5A3 LRRC8D DDHD1 ENSG00000242440 MAP2K5 AC108142.1 ENSG00000254794 ENSG00000223669 PLA2G2A JAKMIP1-DT TMEM168 PYGM DNAI3 ENSG00000227495 CXCL14 PRDM16 SLCO2B1 DHRS4L2 ENSG00000283657
CCDC88B NPHP1 PABPC4 AC114284.1 MYL12B SEPTIN8 SNHG20 PKIA-AS1 GSTT4 CNOT4P1 KIR3DL1 PPP1R21 ATL2 AC011473.3 ENSG00000271159 NXN ENSG00000197099 CALCOCO2 ENSG00000237194 MIR4540 C12orf57 ENSG00000258656 ENSG00000234770 NOBOX ENSG00000269383
AC008264.2 ENSG00000277914 MYLK3 ANO2 AC106052.1 HACD3 KRTAP9-9 ENSG00000215398 GALNT11 LINC02167 LBX2 ACACA HDAC4 RNU1-84P KIF3A HAGH RALGAPA1 DNAH12 AP001021.2 NEK2-DT PITX2 TOR1AIP1 ENSG00000226196 OGA KLKB1
HOXD4 SNORD114-23 IGKV2D-40 ENSG00000276718 PDCD6 MTCYBP6 ENSG00000214890 LOC646071 TFB1M LINC01720 COL15A1 PXN RN7SL177P ENSG00000272002 SOCS6 LNPK ENSG00000242151 TNFRSF12A ALDH3B2 GAU1 CNTRL METTL21A FAM3C ENSG00000233720 OR5AM1P
